GO term: MBF transcription complex
Species: Aspergillus nidulans FGSC A4
Database: Gene Ontology annotations
Description: A protein complex that binds to the Mlu1 cell cycle box (MCB) promoter element, consensus sequence ACGCGN, and is involved in regulation of transcription during the G1/S transition of the cell cycle. In Saccharomyces, the complex contains a heterodimer of the DNA binding protein Mbp1p and the activator Swi6p, and is associated with additional proteins known as Nrm1p, Msa1p, and Msa2p; in Schizosaccharomyces the complex contains Res1p, Res2p, and Cdc10p.
Identifier: GO:0030907
Synonyms: DSC1 transcription factor complex; MBF; Mlu1-box binding factor
Parent terms: is a RNA polymerase II transcription regulator complex
Aspect: cellular component
Evidence codes: IBA biological aspect of ancestor

Genes annotated directly: part of, IBA (4):
- ANIA_06715 (putative APSES transcription factor (MbpA))
- ANIA_08092 (uncharacterized protein)
- ANIA_03154 (protein rgdA)
- ANIA_05405 (putative APSES transcription factor Xbp1)
